mmu-miR-546
Mus musculus, DIANA-TarBase v9

Targets supported by HITS-CLIP (2):
Tspyl3, Zbtb39
